Gene list: outer CP in inferolateral temporal cortex
Species: Homo sapiens
Database: Harmonizome dataset Allen Brain Atlas Prenatal Human Brain Tissue Gene Expression Profiles
Set type: tissue
Association: gene-tissue associations by differential expression of gene across tissues
Measurement: gene expression by microarray

High expression (931):
DHX16 UQCC4 IRF2BP1 TSPO TMEM239 LRRC15 OR1G1 CELA1 STK31 PIK3C2B FBXO46 GK2 TEPSIN NAP1L4 ARRB2 FERMT2 SPMIP9 RAET1K QSOX1 SCAND1 KRTAP4-3 SAT2 LRRC2 ITPKC MMEL1
IVL GNB1L ADAT3 RAP2B PLSCR3 PGLS FOXI1 IQCJ KLHL4 R3HDM1 PELO MRPL10 DNASE1L1 TOP3A SIM1 LOC100130093 FBXO6 SIGIRR ELP3 CSKMT LINC00574 FAM217A AXIN1 LHX3 ANKRD31
DNASE1L2 ERVMER34-1 CCDC28B POM121L8P PTPRD DEFB132 GGA3 CC2D1B FLJ25758 PLEKHG2 DCAF15 RASL11B CEACAM1 KANK2 EMD TOP1MT IFNG KNOP1 TBC1D10A SETDB1 REC8 GALNS LOC645181 OR13F1 HTRA2
DANCR MED22 LRRC24 ACTL10 TRIB3 LINC01114 DPYSL2 ECH1 PRRT2 BCDIN3D TIMM29 NCOA1 MC5R LOC389199 ZMYND8 TRPC4 NHSL1 ANKRD40 DLST APOA5 EXOSC4 PRM2 LOXL3 KLHL8 ZNF48
DTNB ARMCX6 RFPL4B MTA1 ESS2 EXOSC10 PAOX RHOU PTCD1 SPNS2 SCN4A NEO1 PLA2G4F ZNF418 OSBPL5 ZNF142 WBP2 ZP3 JPH1 SH3BP2 TEKT2 PHOSPHO1 PHLDB1 CCAR2 PPRC1
MACROD1 LOC100129034 SERPINC1 SEC14L3 LOC645937 RAB29 MICAL3 VSTM5 SRGAP1 SNAI2 WAC-AS1 SFTPB NLE1 LOC440173 ERCC6L2-AS1 ZSWIM4 PROM2 ARL10 PRM1 YPEL3 CLEC12A C18orf15 MRTFA PPP1R10 PPP1R27
ADPRS MZF1 PAK4 KLHL25 H2BW4P HCAR2 RPL27 SLC5A1 LINC00442 IL38 ABCC1 ELK1 PRKRIP1 KLK6 THG1L LZTS1 RBM6 ACP4 MIDN MECP2 TRIM27 TMEM185A LINC01588 RAB24 ZNF775
FABP7 WWC1 NLRP11 SYCE2 EIF6 RHOQP3 LRRC8D SLX4 NEURL4 PPFIA2 JMJD1C-AS1 SLC19A4P ELMO1 DHX37 LOC401131 LINC00242 JMJD7-PLA2G4B VARS2 HEXD CD1A INTS15 MAN2A2 TIGD3 MAP3K14 LRRC14
MED27 ZBTB46 TMEM150C RPL34-DT LINC00313 AARS2 CNOT10 MRPS2 G6PC2 DNAJB3P TRIM11 CABLES2 TASP1 ANKZF1 KIF16B DOLPP1 BRSK2 DUSP28 MLX INO80B PRR14 LOC646719 KISS1 FLRT2 ALKBH2
ABL2 MYH13 MAP7D1 APOBEC4 H2BW2 CERS4 MPG ANTKMT TMEM86A TRAPPC9 TNRC18 AAK1 KIAA1614 LOC284242 EIF2S2 EHMT2 MIEF2 ZNF502 RAP1GAP DAZAP2 RND1 SLC27A3 FAM131B HECTD3 RBM24
RNASE10 AMER1 KRT78 RAB33A EPHX4 SART1 LRRC45 KIF21B ZNF444 REP15 TUBGCP6 FGFR4 AMELY BYSL LMTK3 RPUSD2 TLR9 PRKCZ NFKBIL1 LINC00482 ASXL1 WHR1B GMIP FLJ23867 CATIP
TNFAIP2 CSNK2A2 PCSK2 KDM2B KAT14 FCHO1 CHST11 TAF6 PYHIN1 RRP1B DACT1 KIF3C CNST LRRC31 CYP4F35P PISD EMX1 GH2 QTRT1 SLC25A29 TRIM46 BLVRA FAM50B GPRIN1 CDX4
SEMA4A FARSA FAHD1 DYRK2 MAP3K12 PRDM15 TECPR1 TKFC ZNF840P FCHSD2 OR1F2P CTC1 ERAL1 ZNF239 PDCD1 MTMR9LP DPH2 STXBP5 VPS18 EXO5 FAM184B MEF2C LINC00999 LOC220077 ICOS
L3MBTL3 EIF4EBP1 MEAK7 ATXN2L GON4L TSPAN5 YDJC GRAP2 VPS28 ACTN2 MED16 RIMS4 BCL9 GART MGAT4D SPATA9 EXOC3L4 PRAMEF1 ACIN1 DPYSL5 IFNLR1 PDAP1 OGFOD1 RPL7L1 CXCR3
CSK TCP11L1 AKNAD1 THAP3 LINC00668 NAPRT TRMT1 LINC01116 C9orf152 HID1 SSMEM1 RABEP2 POLL MAST1 HMGA1 TRAF4 CADM3 SKI ZNHIT2 ATIC ACTN3 NANOGNB RSL1D1 TKT LOC100287015
STMN4 MEF2D LOC644852 SPRR4 TXLNGY MAP6 TLE3 AJM1 RAP1GDS1 TRUB2 CYBC1 ATXN7L1 OR4C16 VPS37C IL17REL ADCK5 GRWD1 POTED AP5Z1 UNC119 TUBB2B PRSS57 NFIL3 TAF1L BRSK1
MSGN1 PRSS22 ENTR1P2 OPRD1 AMPD2 B3GALT1 TESK2 PTDSS1 DNMT1 NPY SPSB3 MANEAL LPAR2 SERBP1 PTPN23 NPY1R MORC2-AS1 TBC1D30 SLC22A13 LOC729683 EXOSC2 SPATC1L TGFA AFAP1 USP46
SEC22C MAP4K2 WNT9B GATAD2B RASGRP4 RTL10 LOC619427 PAK5 SNAPC4 AKAP13 CDK20 NAA40 CD8A CPTP CCDC149 HMG20A ZNF593 ARRB1 RPUSD4 KLKB1 ABCF1 OR9G4 ADGRF3 SYNE3 HHIPL1
ZFP69 SEC31A LOC100131510 AFMID IRAK2 MAD2L1BP LVRN ICMT-DT INHBA MAPK8 ACSBG2 SPANXN3 MRPL45 ASB11 SARDH PRKAR1B SLC6A3 HTR1A EIF4B RPAP1 OVCA2 KCNK15 MTX1 EXOSC5 LOC644083
RHOT2 KLRD1 MAGEB16 GIT1 NEK6 GGT1 MYCN RANBP3 POP5 ZNF597 SYBU SCD5 FAM241A LMTK2 PDZD4 IER5L ZFYVE19 RTF1 LOC440934 GET4 RGL1 AGFG1 UCK2 SSX5 LGI4
KRTAP4-12 CRSP8P FLVCR1 PARP2 TNS2 ZGPAT SLC5A10 PROP1 NAA10 SMPDL3A CUL7 ANAPC2 STRN4 CCDC97 FBXL6 DIAPH1 SIRPD AFG2B C22orf31 TANC2 YY1AP1 CORO7 MRPL37 NFKBIE PAEP
TMEM95 NUB1 LIN28A LINC01556 TBC1D20 BRME1 PRR16 OVCH2 RERE FAM174C MACO1 APBB3 MORC2 THBS1 CATSPERQ TMEM81 ATF4 LRRC26 ZMYM3 PMVK SMPD1 LGALS8 EBP KRT76 NPM3
MRRF SERP2 EARS2 DOK5 CFAP57 UIMC1 DDX49 RNF8 EIF2B2 ZBTB17 ELOVL3 TSC2 TMEM186 HOXD12 GAL3ST2 EIF5A FCRL1 DYTN INTS10 CAPN11 ZNF30 ERP29 GALNT8 POF1B DGCR5
CIAO1 RBFA LRRC37A16P RBM38 KAT5 SERPINB13 TMEM105 SLC35E4 C9orf50 TMEM169 SPATA31G1 EXOSC1 TMCC1 C8orf58 AMER2 GHRLOS SLC41A3 MRM1 BFSP2 SYNE1 ZFYVE1 IRF2BPL OR2A2 CASR BATF3
NSD1 ZNF341 ZNF335 TSEN54 PKD2L1 AKAP8 TSEN2 TCF21 CAP2 ARPC4 NEIL1 IDI2 DHX35 ZSWIM5 METTL13 COQ8A IL36RN PDE4DIP CIZ1 RNF123 DYNLRB1 KCNS1 ALOX12B BHLHE40 MON1A
BAIAP2-DT CFHR4 ZNF70 LOC100272216 RAD54L2 TMEM101 TTBK1 TAL2 ATP13A1 PPP1R18 SRFBP1 HGS HIPK4 BLOC1S3 DDX28 OR5T3 FAM124A GMEB1 PRECSIT TRAPPC4 PLXNA4 HDDC3 GSDME TNNT3 DDX19B
PLAC8L1 BAZ1B KRT6C SPRN PCSK4 RPLP0 SHF NR4A2 UBAP2 AZU1 WDR54 CDIP1 E4F1 DNM3 UFSP1 MARK4 MUM1 CTPS1 ZG16 HPS6 EIF4A1 C11orf68 LOC100129138 PHF12 BCR
OR7D4 LINC02915 B3GALT6 LIM2 TWF2 TCP11 EPHA6 RRP7A MOSMO NLRP8 HIRA BSN NBEAL2 NUDCD3 EPS15L1 TAS2R40 SLC13A1 BEGAIN DRAXIN SYNGAP1 MICAL2 C6orf47 RNF40 LIPE EIF4A1P4
KLK3 ZNF79 FXR2 DENR ZBTB5 RAD51D EIF4ENIF1 KIAA0087 LOC338667 MAP2K5 LINC00543 GOLGA2P11 FTSJ1 ANKS3 OR51D1 TNIP1 IER3 NOA1 ZNF551 INTS4 UBALD1 RBP3 TP53RK CDK15 CAMKK1
KCNA6 OR2T27 CBFA2T3 TNKS2 KCNJ15 OR5AC2 SDHAF4 ADAM7 GTPBP1 DOC2A CLEC4D LCE2A ANKRD34B DCAF8L1 PCNT ADD2 DLGAP2 FLJ40712 PWP1 PEX6 SIRT7 UPF1 SLAMF7 SLC26A4-AS1 CHKB
ASTL ZNF589 ISYNA1 GJB7 SLC26A4 RRP9 ADAMTS7P3 TRNAU1AP HEATR1 MGC16025 ZNF689 UBE2O GRINA SSU72 STIP1 ANKRD34A GAK NMRAL1 EBI3 KERA LINC01205 EIF3C CLASRP TMED6 BLTP2
TUBA3D CPSF1 SUPT5H ZSCAN25 ZFAT RALGDS TSPAN14 KBTBD4 CLCN1 B4GALT3 BAX ZSCAN4 POLR3D OR8U1 PELI1 SRM POLR1A ID2 RFT1 FBXW8 ZDHHC8 SH3GL1 DCHS2 MCUR1 STC2
TOX3 LOC339352 ADCY10 PIM3 LRWD1 LINC01521 WDR46 NOVA2 DNAL4 MED18 CBY2 MAPK7 KAT8 OR5B21 PLIN4 NR2C2AP GHRHR PGBD3 NKAIN1 SLURP1 SUGP1 ZNF506 PLXNB3 CUEDC2 RRP7BP
MED25 KMT2B LHX2 CLASP1 RABGGTA SHANK2 DVL1 TENM4 RHOXF1 INHBE LRRC7 UNC5C DGAT2L6 SPINK6 SOWAHC SCAND2P SH2D7 RIPK3 OR6C76 GDF7 GOLGA2P10 ZZEF1 WDR45 AGAP4 UGT2A3
TMEM250 DNM1P35 PTPN2 AADACL3 PRRC2B ADCY3 LINC00307 HSD17B7 ALKBH4 PQBP1 GPR135 CYP4F12 CABIN1 SPATA31F3 DCAF5 CHPF2 MGC15885 SLC8A2 NTSR1 ZNF35 DPP6 ASB6 LIMD2 SNHG15 RNF32-DT
TTTY21 CYP2R1 OR2S2 PRPSAP1 TUBB3 DENND1A EHD1 C19orf44 CCDC157 FAM110B AGAP2-AS1 OR51Q1 SPACA7 MRPS11 CREBBP LINC01098 RAB4B ABL1 PTOV1 MPZL1 BCAS3 LCE3B LOC100130700 GJB1 MYO1D
HAUS2 USP2 NAB2 MICAL1 COL11A2 DCTN2 CTDP1 LSS SMYD5 RDH13 EDA EIF4A1P6 ZNF205-AS1 COQ4 ZNF19 PARP16 CNTNAP3 SCD AMMECR1L TMCO6 QSOX2 RHOV RNF5 MIR600HG TSTD1
TGM3 ACVR1B SLX9P1 NDRG1 ITPR1 C12orf43

Low expression (563):
URI1 NMI SPOPL SMCO4 LOC283683 ERBIN CENPK MAD2L1 SLC18B1 SAMD13 ARHGAP42 PRCP PTAFR CLEC2B PPM1B RGS10 KLHL5 MAOA DNAJC3 ANXA5 POLR3B RAB18 POC1B SNX2 EFHC2
MND1 SMC2 PLSCR4 ADA DDIT4 KIF15 MATN2 BPGM NID2 CREB3L2 IL4R ADRB2 CD55 FAM91A1 GIMAP2 GIMAP7 OLR1 RDH10 PCBD2 DHFR CLCN5 FLI1 TTPAL WNT5A POLR2M
RNASE6 SPECC1 LYN PTS ALDH7A1 DBT PLSCR1 TACC1 CYYR1 CNKSR3 PDK4 ENOSF1 CA2 ANXA1 ECT2 ZMYM6 QKI PSMB8 QTRT2 RWDD1 CLDN10 OIP5 KRR1 DDAH1 PBXIP1
NUF2 ANKRD13C RSPH1 SH3BP4 DNMBP SMIM30 RND2 ATG10 ZCCHC24 HSDL2 S1PR1 TMTC2 FOXL1 CCN1 STK26 IFI44L TANC1 LRP4 NET1 RADX BAG3 PALS1 PRKG1 ACOT13 RAB21
HLA-J BTN3A2 RIDA GPCPD1 CCDC25 LUZP1 HRK ANXA3 PRKCH P3H2 KLF15 TMEM230 MNS1 PPIC WLS BHLHE41 AKAP12 SAMD4A SNX3 HSPA2 CMC4 ARHGAP26 FSTL5 TSPAN12 CTNNB1
FGGY ADGRE5 SRGN WBP4 NMUR1 MERTK TMX1 ESCO2 ALDH9A1 TJP2 DENND5A RFX5 FAM114A1 CCR1 HIBCH RNASET2 DLGAP5 PLEKHG1 TVP23C CXXC5 ARHGAP31 IL6ST FKBP14 XKR6 CRISPLD1
CYBB GNG11 PAPSS2 NKAIN4 CTHRC1 TRAF3IP2 FHOD1 SUMF1 SIRPA SAT1 SLC7A7 HLA-G SLC15A3 BTN2A2 GMPR ZDHHC22 HLA-DPB1 PABPC4L PLXDC2 TGFBR2 NT5DC1 HLA-B MLKL RDM1 CMTM6
PLAAT4 RGN APBB1IP ERBB3 BBS4 ITGA1 MTMR10 CAPS2 LOC100131294 SLCO2B1 PAG1 CASP7 LAT2 STAMBPL1 SLCO2A1 SPP1 AHI1 RARRES2 PROCR IFI44 CCNY RAB13 TMEM45A GMNN ME1
ANOS1 GALC ARL5A NPTX2 EMCN SPICE1 TSPAN33 SCPEP1 UQCRBP1 ZFPM2 TTYH2 FGFR1OP2 RGMA DUSP16 STAT6 CARD8 CKS1B SELENBP1 TMEM45B CDKN3 CLDND1 POFUT3 C1QA CENPC PMP22
DOCK8 LAPTM4B PRR5L BMS1 ZEB1 SNTB1 LAMA4 NGLY1 PGGT1B NEK11 PTAR1 UTRN BIRC2 SLC40A1 DORIP1 FCGR1BP HEPH HSP90B1 KAT2B CYP2J2 PDZRN4 UQCRB DHRS3 PPP1R3E RAB42
ZNHIT6 SPTLC1 HPGDS COL4A5 DLC1 NOX4 CLIC1 PMP2 ALOX5AP CD58 SKAP2 TNFRSF14 IRF9 APOL6 CRYZ CKS1BP6 SLC4A4 CEP112 EFHD2 CD99 PAQR8 DENND2B UFSP2 TYSND1 GRAMD1C
HLA-C HEATR5A TSPAN9 TRIM45 MAP7D3 PDPN MCCC2 ZIC3 HS2ST1 RHOQ HLA-DMB RAC2 B2M ELF1 CENPQ TP53I13 DIPK2B KCNQ1 RBP1 BCHE STAM2 COL16A1 BAMBI MOB3C CAMTA1
NFKB1 APBB2 BRCA1 MANEA ZWINT ADM HLA-DRA SIDT1 LURAP1L CDC50A S100A13 FAM124B PLEKHA4 MORN2 MYLK4 HAPLN1 DBI RCCD1 TERF1 SH3D19 ANAPC16 QPCT GBP7 LOC100287852 CHPT1
IGSF1 CX3CR1 PURB RCN2 ANKRD29 EOGT RBM41 MFSD11 SOX3 PYCARD ELAVL2 RNF141 MGST2 IMMP1L SIGLEC8 FABP5 TRIM66 COQ5 MBP FOXJ1 DENND1C ZMYM1 TAMALIN ITPR2 ACSL6
COL9A1 GASK1B ORC6 AKAP19 FNDC3A CMTM5 MTAP RPAP3 ECM1 MT1E PRDM5 ANXA4 NEXN NQO1 GALM ADAMTS4 LRRC17 SASS6 PIGN HBG1 OXR1 CRIP1 ERMAP VAV3 FGF1
SPMIP2 TAFA5 ARL1 SDC2 PBK DPY19L1 LOC644006 FAM199X NLRX1 HEXB ITGB1 PON3 GIMAP4 DDIAS VSIG4 TANK SLC31A1 ADAP2 DERA IFIT2 MELK SLC35F5 SIGLEC14 B3GALNT2 ARHGAP12
RAMP1 SERTM1 E2F1 DCAF12 CTSO TMEM182 LPAR1 CD14 PEX19 HINT3 TAL1 RBBP8 TNFRSF11B KLRC3 GPX8 TIGD4 GPC5 SIKE1 DNAJC12 TCF7L2 PECAM1 HLA-E LINC00977 CHEK2 GATM
DPY19L4 BBX WHAMMP3 NTN1 ANXA11 FCGR3A MID2 GFAP FBXO5 LEF1 ZNF717 RAPGEF6 NDUFA6 CHDH SSPN FCGR1A FERMT1 RPF2 ZNF396 CEP83-DT F2RL2 KCNE3 CD9 GM2A ANP32E
COL8A2 SMIM3 UNC93B5 ATPAF2 STXBP3 GNG7 FAM162A LTBP1 CLGN TUBA4A PM20D2 NEDD1 SLC16A12 CENPN CHEK2P2 C3 CDCA3 ADGRG1 CFAP96 MYO5C AIF1 OAS3 VWA5A DCPH1 GMFG
HRH1 IFT88 SLC35F3 TMEM176B MEIS3P1 IL3RA C16orf95 LRIG1 COL5A2 MEIOB IGFBP7 COL8A1 CREBL2 OR2T12 COMMD10 COL3A1 RFTN2 VPS41 TBC1D1 ANGPTL2 ANGPTL4 SQOR CHIC2 ZFAND4 SLC7A11
CENPE SEC23A RASGRP3 PGM3 ZNF106 SDE2 NT5E MAP3K1 DUSP10 LILRP2 RAD54B SERPINB9 PRUNE2 FAM181B ITPR3 MT1L C1orf54 CDK2AP1 LINC00472 MAGEL2 INPP4B MYOM1 LGALS3 PAM SH3TC1
EPS8L2 ITGA7 TM4SF18 MESD TEX30 EPHB3 KIAA1671 ZFAND6 ING3 IL13RA1 RGS9 SERTAD1 RGS18 SNX13 C1R PEX2 MTHFS IFIT1 SUPT3H RASAL3 MYCT1 SPCS3 CAST VAMP5 ABCC9
PLAU DOCK1 ADGRL4 ITGAV EDNRB GOLGA6C MIR99AHG SPTSSA MLEC ADD3 ARHGDIB SPINK8 LYPD1
